# renal artery disease

Organism: Saccharomyces cerevisiae S288C
Source: Alliance of Genome Resources disease annotations
Evidence codes: IEA electronic annotation

Pathological processes in any of the renal blood vessels

Associated genes (2):
- MET12 (methylenetetrahydrofolate reductase (NAD(P)H) MET12): implicated via orthology, IEA based on MTHFR (Hsa)
- MET13 (methylenetetrahydrofolate reductase (NAD(P)H) MET13): implicated via orthology, IEA based on MTHFR (Hsa)

Further genes annotated to more specific terms (1):
SOD1

Identifier: DOID:2388
Synonyms: renal vascular disease; renal vascular diseases; renal vascular disorder; vascular disorder of kidney
Parent terms: is a artery disease; is a peripheral vascular disease; is a kidney disease
Child terms with annotated genes: renal artery obstruction (1)
